# GOBP_CENTROSOME_SEPARATION

Organism: Mus musculus
Source: MSigDB 2026.2.Mm, GO biological process

centrosome separation

Members (17):
- Ubxn2b (UBX domain protein 2B)
- Nsfl1c (NSFL1 (p97) cofactor (p47))
- Trim69 (tripartite motif-containing 69)
- Ndel1 (nudE neurodevelopment protein 1 like 1)
- Plk1 (polo like kinase 1)
- Kif15 (kinesin family member 15)
- Cep85 (centrosomal protein 85)
- Ranbp1 (RAN binding protein 1)
- Stk3 (serine/threonine kinase 3)
- Chek1 (checkpoint kinase 1)
- Nde1 (nudE neurodevelopment protein 1)
- Nek2 (NIMA (never in mitosis gene a)-related expressed kinase 2)
- Kif11 (kinesin family member 11)
- Nup62 (nucleoporin 62)
- Aurka (aurora kinase A)
- Cntrob (centrobin, centrosomal BRCA2 interacting protein)
- Map9 (microtubule-associated protein 9)

Exact source: GO:0051299
